GO term: regulation of skeletal muscle fiber development
Species: Danio rerio
Database: Gene Ontology annotations
Description: Any process that modulates the frequency, rate or extent of skeletal muscle fiber development. Muscle fibers are formed by the maturation of myotubes. They can be classed as slow, intermediate/fast or fast.
Identifier: GO:0048742
Synonyms: regulation of skeletal muscle fibre development; regulation of skeletal myofiber development; regulation of skeletal myofibre development
Parent terms: is a regulation of myotube differentiation; is a regulation of cell development
Regulates: regulates skeletal muscle fiber development
Child terms with annotated genes: positive regulation of skeletal muscle fiber development (2)
Aspect: biological process
Evidence codes: IBA biological aspect of ancestor; IGI genetic interaction; IMP mutant phenotype

Genes annotated directly (12):
- mymk (myomaker, myoblast fusion factor): acts upstream of or within, IMP PMID:41321131 | involved in, IMP PMID:32165147
- sgcd (sarcoglycan, delta (dystrophin-associated glycoprotein)): acts upstream of or within, IMP PMID:37628888
- lmx1bb (LIM homeobox transcription factor 1, beta b): acts upstream of or within, IGI with ZFIN:ZDB-GENO-251009-3 PMID:40829147
- flnca (filamin C, gamma a (actin binding protein 280)): acts upstream of or within, IGI with ZFIN:ZDB-MRPHLNO-121018-1, ZFIN:ZDB-MRPHLNO-121018-2 PMID:40244302
- mymx (myomixer): acts upstream of or within, IMP PMID:41321131
- stac3 (SH3 and cysteine rich domain 3): acts upstream of or within, IMP PMID:39592070
- fbxo22 (F-box protein 22): involved in, IBA
- mpv17 (mitochondrial inner membrane protein MPV17): acts upstream of or within, IMP PMID:34537814
- pomt1 (protein-O-mannosyltransferase 1): acts upstream of or within, IMP PMID:38272461
- dnm1a (dynamin 1a): acts upstream of or within, IMP PMID:37031448
- atp2a2a (ATPase sarcoplasmic/endoplasmic reticulum Ca2+ transporting 2a): acts upstream of or within, IMP PMID:39970126
- carm1 (coactivator associated arginine methyltransferase 1): acts upstream of or within, IMP PMID:22016767

Further genes annotated to more specific terms (2):
- myod1 (myogenic differentiation 1)
- myf6 (myogenic factor 6)
